Organism: Homo sapiens
Source: Harmonizome dataset DGIdb Drug Targets 2026
Set type: drug
Association: protein-drug associations by data aggregation and curation
Measurement: association by data aggregation

Genes (13):
FLT3, CBL, DNMT3A, TET2, KIT, IDH2, FGF2, PDGFRA, NRAS, CSF1R, RET, JAK3, PDGFRB

Set: QUIZARTINIB
Link: https://dgidb.org/results?searchType=drug&searchTerms=QUIZARTINIB
